# abnormal hair follicle inner root sheath morphology

Organism: Mus musculus (genes given as human orthologs)
Source: Harmonizome dataset MPO Gene-Phenotype Associations
Set type: phenotype
Association: gene-phenotype associations from phenotyping studies of knockout mice
Measurement: association by various assays depending on phenotype

any structural anomaly of the multilayered tube composed of terminally differentiated hair follicle keratinocytes that is surrounded by the outer root sheath; the layers of the inner root sheath include the companion layer, Henle's layer, Huxley's layer and the inner root sheath cuticle (Mammalian Phenotype Ontology, MP_0010685)

Genes (15):
CUX1, LIPH, KRT25, KSR1, PKP3, SCD, SP6, HR, DSG4, C8orf44-SGK3, FOXN1, CDC42, KRT71, EGFR, SHH

Link: http://www.informatics.jax.org/searches/Phat.cgi?id=MP:0010685
